Organism: Homo sapiens
Source: miEAA, miRTarBase mature

microRNAs (15):
- hsa-let-7a-5p
- hsa-let-7b-5p
- hsa-miR-3160-3p
- hsa-miR-3661
- hsa-miR-4254
- hsa-miR-4633-3p
- hsa-miR-484
- hsa-miR-492
- hsa-miR-615-3p
- hsa-miR-619-3p
- hsa-miR-631
- hsa-miR-6500-5p
- hsa-miR-665
- hsa-miR-6874-5p
- hsa-miR-98-5p

microRNA set: CDC34
